Organism: Homo sapiens
Source: Enrichr library Rummagene signatures
Set type: gene sets mined from supplementary tables of open-access papers
Resource: https://rummagene.com/

Labelled down (13):
BMI1, COMMD3-BMI1, E2F4, COL3A1, LAMA1, LDB2, CCNB1, ID1, CCN4, MARCKS, EGR1, ALDH1A1, CDC25B

Gene set: PMC10019818-Table 1.xlsx-GSEA 2-FRIDMAN SENESCENCE DN
Study: PMC10019818
